Organism: Homo sapiens
Source: miEAA, miRTarBase mature

microRNAs (5):
hsa-miR-26a-5p, hsa-miR-335-5p, hsa-miR-92b-3p, hsa-miR-193a-3p, hsa-miR-93-5p

microRNA set: LYST
